immunodeficiency, common variable, 1
Homo sapiens, GenCC gene-disease validity submissions

Identifier: MONDO:0011864

Genes (1):
- ICOS (inducible T cell costimulator): moderate (autosomal recessive, Ambry Genetics); strong (autosomal recessive, Labcorp Genetics (formerly Invitae)) PMID:11343122 PMID:12577056; moderate (autosomal recessive, G2P) PMID:35276224; strong (autosomal recessive, PanelApp Australia) PMID:11343122 PMID:12577056; 1 more

Shown not to apply (1):
- INO80 (INO80 complex ATPase subunit): disputed evidence (autosomal recessive, ClinGen) PMID:17471029 PMID:18026119
